hoxd8
Homo sapiens, Harmonizome dataset GeneRIF Biological Term Annotations

homeobox D8. This gene belongs to the homeobox family of genes. The homeobox genes encode a highly conserved family of transcription factors that play an important role in morphogenesis in all multicellular organisms. Mammals possess four similar homeobox gene clusters, HOXA, HOXB, HOXC and HOXD, located on different chromosomes, consisting of 9 to 11 genes arranged in tandem. This gene is one of several homeobox HOXD genes located in a cluster on chromosome 2. Deletions that remove the entire HOXD gene cluster or the 5' end of this cluster have been associated with severe limb and genital abnormalities. In addition to effects during embryogenesis, this particular gene may also play a role in adult urogenital tract function. Alternate splicing results in multiple transcript variants.[provided by RefSeq, Dec 2010] (NCBI Entrez Gene Database, 3234)

Set type: biological term
Association: gene-biological term associations from literature-supported statements describing functions of genes
Measurement: association by literature curation

Genes (3):
CDX2, HOXD8, PROX1
